Gene list: increased memory CD4-positive, CD25-positive, alpha-beta regulatory T cell number
Species: Mus musculus (genes given as human orthologs)
Database: Harmonizome dataset IMPC Knockout Mouse Phenotypes
Description: increase in the number of the CD4+, CD25+ alpha-beta regulatory T cells with a CD44+ CD62L- memory phenotype (Medical Subject Headings)
Set type: phenotype
Association: gene-phenotype associations from phenotyping studies of knockout mice
Measurement: association by various assays depending on phenotype

Genes (9):
- DPH6 (diphthamine biosynthesis 6)
- COG6 (component of oligomeric golgi complex 6)
- CTTNBP2 (cortactin binding protein 2)
- BACH2 (BACH transcriptional regulator 2)
- ARPC1B (actin related protein 2/3 complex subunit 1B)
- HBS1L (HBS1 like translational GTPase)
- GMDS (GDP-mannose 4,6-dehydratase)
- PCLAF (PCNA clamp associated factor)
- PEPD (peptidase D)
